Pathway: magnesium salicylate pharmacodynamics pathway
Species: Rattus norvegicus
Database: Rat Genome Database Pathway Ontology annotations
Identifier: PW:0002530
Parent terms: is a magnesium salicylate drug pathway
Evidence codes: ISO sequence orthology

Genes annotated directly: ISO from SMPDB (27):
Alox15, Cyp4f6, Alox12b, Lta4h, Cyp4f18, Cyp2b3, Ltc4s, Ggt1, Ptgs1, Cyp2j4, Ptgs2, Cbr1, Cyp2u1, Cyp2c79, Ptgds, Tbxas1, Gpx1, Alox5, Akr1c3, Ephx2, Cyp2e1, Pla2g4b, Ptges, Alox15b, Prxl2b,
Alox12, Ptgis
